negative regulation of opsin-mediated signaling pathway
Macaca mulatta, Gene Ontology annotations

The process of restoring the photoreceptor cell to its unexcited state after termination of the stimulus (photon).

Identifier: GO:0016059
Parent terms: is a regulation of opsin-mediated signaling pathway; is a negative regulation of response to external stimulus; is a negative regulation of G protein-coupled receptor signaling pathway
Regulates: negatively regulates G protein-coupled opsin signaling pathway
Aspect: biological process
Evidence codes: IEA electronic annotation

Genes annotated directly: involved in, IEA (6):
GRK7, SAG, GRK1, ARRB2, ARR3, ARRB1
